# asparagine

Organism: Homo sapiens
Source: DSigDB
Evidence: text mining of abstracts

Genes named with it (41):
- APP (amyloid beta precursor protein): PMID 21676488, 21768116, 23020770, 21195770, 24041842, 22685292
- ASRGL1 (asparaginase and isoaspartyl peptidase 1): PMID 21332712, 24934864, 19925050, 21339127, 22450783, 23662446
- ATP8A2 (ATPase phospholipid transporting 8A2): PMID 24098982, 21610075, 22651575, 24340117, 20200052, 23288899
- AURKB (aurora kinase B): PMID 24018687, 22132220, 22070093, 22070093, 21277817
- CD4 (CD4 molecule): PMID 23100255, 24369354, 20702624, 23596523, 24138116
- CFB (complement factor B): PMID 19815686, 20363863, 23457796, 24655392, 24677784
- CTSH (cathepsin H): PMID 21503574, 22243962, 22307620, 24377922, 22571165, 21195770
- DARS2 (aspartyl-tRNA synthetase 2, mitochondrial): PMID 22505715, 20717102, 24685427, 20457752, 21820443
- EGF (epidermal growth factor): PMID 22157018, 24768550, 24768550, 21292981, 23904095
- EIF4A1 (eukaryotic translation initiation factor 4A1): PMID 20347422, 20347422, 20424163, 20424163, 20424163, 20424163
- ERBB2 (erb-b2 receptor tyrosine kinase 2): PMID 24529268, 21708292, 23011776, 21629611, 23835327, 20410266
- ERVW-1 (endogenous retrovirus group W member 1, envelope): PMID 24369354, 23698308, 24899172, 20702624, 20658465
- F9 (coagulation factor IX): PMID 22776375, 21543057, 20672054, 22709512, 20094846, 21292981
- GCG (glucagon): PMID 21209017, 21209017, 21668335, 22972416, 22693263, 22495587
- HBB (hemoglobin subunit beta): PMID 24594475, 23240411, 21196355, 20873821, 23697717
- HPD (4-hydroxyphenylpyruvate dioxygenase): PMID 20363023, 23815857, 23994149, 21208913, 22019703, 20677779
- HSD17B6 (hydroxysteroid 17-beta dehydrogenase 6): PMID 19774618, 21614585, 23813853, 20163155, 23227809
- INS (insulin): PMID 20662096, 20164435, 22675448, 21589903, 22005787, 21900944
- JUP (junction plakoglobin): PMID 24484964, 22488875, 23394787, 22942686, 22414438, 23585457
- KCNJ3 (potassium inwardly rectifying channel subfamily J member 3): PMID 23662446, 22226870, 22610430, 23339014, 21854356, 20050917
- KRT10 (keratin 10): PMID 21303814, 23488770, 21967851, 22898811, 23957292, 22693263
- LDHA (lactate dehydrogenase A): PMID 21610319, 23769031, 23769031, 21168605, 21168605
- LGMN (legumain): PMID 19915007, 20164435, 22243962, 24629124, 21610319, 22718532
- LNPEP (leucyl and cystinyl aminopeptidase): PMID 21858342, 22734583, 23791648, 25097667, 24948419
- MCFD2 (multiple coagulation factor deficiency 2, ER cargo receptor complex subunit): PMID 21492322, 21492322, 21492322, 22208273, 22208273, 22208273
- MPO (myeloperoxidase): PMID 22678555, 20537891, 23332834, 21967851, 20839016, 23549985
- MTG1 (mitochondrial ribosome associated GTPase 1): PMID 20131908, 20220129, 22885303, 22139154, 20186121, 21285355
- MTOR (mechanistic target of rapamycin kinase): PMID 20347422, 23408971, 22784192, 22652809, 22157018, 24254056
- NPHS1 (NPHS1 adhesion molecule, nephrin): PMID 21809432, 24426006, 20832300, 21329717, 21757020, 20025220
- OPTN (optineurin): PMID 23177926, 20131908, 21852240, 24275653, 24586151, 22311133
- PLXNA3 (plexin A3): PMID 22654888, 23846186, 23180548, 21478030, 22789031, 20943826
- POMGNT2 (protein O-linked mannose N-acetylglucosaminyltransferase 2 (beta 1,4-)): PMID 21908603, 21852240, 21209858, 24565833, 20523900, 23684795
- PPIP5K1 (diphosphoinositol pentakisphosphate kinase 1): PMID 21695240, 20406818, 20406818, 20406818, 20406818
- PRDX2 (peroxiredoxin 2): PMID 19828611, 22156731, 22363733, 21228241, 21910969, 20213012
- PRSS3 (serine protease 3): PMID 21784994, 23819575, 21405031, 20730136, 22171320, 24602289
- SLC25A20 (solute carrier family 25 member 20): PMID 21931221, 21325825, 20958962, 23957292, 22495587
- SLC43A2 (solute carrier family 43 member 2): PMID 24134488, 24134488, 21890673, 24699373, 21812961, 24960174
- SLC7A1 (solute carrier family 7 member 1): PMID 21757020, 23973438, 20051027, 20562648, 23549985, 20885018
- SOD1 (superoxide dismutase 1): PMID 22632444, 22574817, 23180548, 23118975, 21084296, 24066782
- TARDBP (TAR DNA binding protein): PMID 23644307, 21135580, 20554523, 24136402, 22718532, 22445064
- TAS2R62P (taste 2 receptor member 62, pseudogene): PMID 19853576, 21768116, 20828134, 21914807, 21914807, 24728577
